urinary bladder cancer
Caenorhabditis elegans, Alliance of Genome Resources disease annotations

An urinary system cancer that results in malignant growth located in the urinary bladder.

Identifier: DOID:11054
Synonyms: bladder cancer; bladder cancers; cancer of bladder; cancer of the bladder; malignant tumor of urinary bladder; tumor of the bladder
Parent terms: is a urinary system cancer; is a Urinary Bladder Neoplasm
Child terms with annotated genes: bladder carcinoma (9)
Evidence codes: IEA electronic annotation

Associated genes (170):
- agt-1: implicated via orthology, IEA based on MGMT (Hsa)
- air-2: marker via orthology, IEA based on AURKA (Hsa)
- akt-1: marker via orthology, IEA based on AKT1 (Hsa)
- akt-2: marker via orthology, IEA based on AKT1 (Hsa)
- aph-2: implicated via orthology, IEA based on Ncstn (Mmu)
- bir-1: marker via orthology, IEA based on BIRC5 (Hsa)
- bir-2 (Baculoviral IAP repeat-containing protein bir-2): marker via orthology, IEA based on BIRC5 (Hsa)
- brc-1: implicated via orthology, IEA based on BRCA1 (Hsa)
- C24A3.4: implicated via orthology, IEA based on AMACR (Hsa)
- C45B11.6: implicated via orthology, IEA based on EPHX1 (Hsa)
- cah-5: marker via orthology, IEA based on CA9 (Hsa)
- cav-1: marker via orthology, IEA based on CAV1 (Hsa)
- cav-2: marker via orthology, IEA based on CAV1 (Hsa)
- cdc-25.1 (M-phase inducer phosphatase cdc-25.1): implicated via orthology, IEA based on CDC25A (Hsa) | marker via orthology, IEA based on CDC25B (Hsa)
- cdc-25.2: marker via orthology, IEA based on CDC25B (Hsa)
- cdc-25.3: implicated via orthology, IEA based on CDC25A (Hsa)
- cdc-25.4: implicated via orthology, IEA based on CDC25A (Hsa) | marker via orthology, IEA based on CDC25B (Hsa)
- cdk-1: implicated via orthology, IEA based on CDK1 (Hsa)
- cdk-4: marker via orthology, IEA based on Cdk4 (Rno) | implicated via orthology, IEA based on CDK4 (Hsa)
- cec-1: marker via orthology, IEA based on CBX7 (Hsa)
- ced-3: marker via orthology, IEA based on CASP3 (Hsa)
- ced-9: implicated via orthology, IEA based on BCL2 (Hsa) | marker via orthology, IEA based on BCL2L1 (Hsa); IEA based on BCL2 (Hsa)
- chk-2 (Serine/threonine-protein kinase chk-2): implicated via orthology, IEA based on CHEK2 (Hsa) | marker via orthology, IEA based on Chek2 (Rno)
- chkr-2: implicated via orthology, IEA based on CHEK2 (Hsa) | marker via orthology, IEA based on Chek2 (Rno)
- cki-1 (Cyclin-dependent kinase inhibitor 1): marker via orthology, IEA based on CDKN1B (Hsa)
- cki-2: marker via orthology, IEA based on CDKN1B (Hsa)
- cnp-2: marker via orthology, IEA based on MUC1 (Hsa)
- cpr-1: marker via orthology, IEA based on CTSB (Hsa)
- cpr-2: marker via orthology, IEA based on CTSB (Hsa)
- cpr-3: marker via orthology, IEA based on CTSB (Hsa)
- cpr-4: marker via orthology, IEA based on CTSB (Hsa)
- cpr-5: marker via orthology, IEA based on CTSB (Hsa)
- cpr-6: marker via orthology, IEA based on CTSB (Hsa)
- cpr-8: marker via orthology, IEA based on CTSB (Hsa)
- cpr-9: marker via orthology, IEA based on CTSB (Hsa)
- cri-2: marker via orthology, IEA based on TIMP2 (Hsa) | implicated via orthology, IEA based on TIMP3 (Hsa)
- cyd-1: marker via orthology, IEA based on CCND3 (Hsa); IEA based on CCND1 (Hsa)
- cye-1: marker via orthology, IEA based on CCNE1 (Hsa)
- cyp-23A1: implicated via orthology, IEA based on CYP2C9 (Hsa)
- cyp-33A1: implicated via orthology, IEA based on CYP2C9 (Hsa)
- cyp-33B1: implicated via orthology, IEA based on CYP2C9 (Hsa)
- cyp-33C1: implicated via orthology, IEA based on CYP2C9 (Hsa)
- cyp-33C11: implicated via orthology, IEA based on CYP2C9 (Hsa)
- cyp-33C12: implicated via orthology, IEA based on CYP2C9 (Hsa)
- cyp-33C2: implicated via orthology, IEA based on CYP2C9 (Hsa)
- cyp-33C3: implicated via orthology, IEA based on CYP2C9 (Hsa)
- cyp-33C4 (CYtochrome P450 family): implicated via orthology, IEA based on CYP2C9 (Hsa)
- cyp-33C5: implicated via orthology, IEA based on CYP2C9 (Hsa)
- cyp-33C6: implicated via orthology, IEA based on CYP2C9 (Hsa)
- cyp-33C7 (CYtochrome P450 family): implicated via orthology, IEA based on CYP2C9 (Hsa)
- cyp-33C8: implicated via orthology, IEA based on CYP2C9 (Hsa)
- cyp-33C9: implicated via orthology, IEA based on CYP2C9 (Hsa)
- cyp-33D1: implicated via orthology, IEA based on CYP2C9 (Hsa)
- cyp-33D3: implicated via orthology, IEA based on CYP2C9 (Hsa)
- cyp-33E1: implicated via orthology, IEA based on CYP2C9 (Hsa)
- cyp-33E2: implicated via orthology, IEA based on CYP2C9 (Hsa)
- cyp-34A1: implicated via orthology, IEA based on CYP2C9 (Hsa)
- cyp-34A10: implicated via orthology, IEA based on CYP2C9 (Hsa)
- cyp-34A2 (CYtochrome P450 family): implicated via orthology, IEA based on CYP2C9 (Hsa)
- cyp-34A5: implicated via orthology, IEA based on CYP2C9 (Hsa)
- cyp-34A6: implicated via orthology, IEA based on CYP2C9 (Hsa)
- cyp-34A7: implicated via orthology, IEA based on CYP2C9 (Hsa)
- cyp-34A8: implicated via orthology, IEA based on CYP2C9 (Hsa)
- cyp-34A9: implicated via orthology, IEA based on CYP2C9 (Hsa)
- cyp-35A1: implicated via orthology, IEA based on CYP2C9 (Hsa)
- cyp-35A2: implicated via orthology, IEA based on CYP2C9 (Hsa)
- cyp-35A3: implicated via orthology, IEA based on CYP2C9 (Hsa)
- cyp-35A4: implicated via orthology, IEA based on CYP2C9 (Hsa)
- cyp-35A5: implicated via orthology, IEA based on CYP2C9 (Hsa)
- cyp-35B1 (CYtochrome P450 family): implicated via orthology, IEA based on CYP2C9 (Hsa)
- cyp-35B2: implicated via orthology, IEA based on CYP2C9 (Hsa)
- cyp-35B3: implicated via orthology, IEA based on CYP2C9 (Hsa)
- cyp-35C1: implicated via orthology, IEA based on CYP2C9 (Hsa)
- cyp-35D1 (putative cytochrome P450 cyp-35D1): implicated via orthology, IEA based on CYP2C9 (Hsa)
- cyp-36A1: implicated via orthology, IEA based on CYP2C9 (Hsa)
- dach-1: implicated via orthology, IEA based on CYP2C9 (Hsa)
- daf-1 (Cell surface receptor daf-1): implicated via orthology, IEA based on TGFBR1 (Hsa)
- daf-18: implicated via orthology, IEA based on PTEN (Hsa), Pten (Mmu) | marker via orthology, IEA based on PTEN (Hsa)
- dapk-1: implicated via orthology, IEA based on DAPK1 (Hsa)
- egl-15: implicated via orthology, IEA based on FGFR3 (Hsa); IEA based on FGFR2 (Hsa), FGFR3 (Hsa)
- enol-1: marker via orthology, IEA based on ENO2 (Hsa)
- exo-3: implicated via orthology, IEA based on APEX1 (Hsa)
- F15E6.6: implicated via orthology, IEA based on XDH (Hsa)
- F32H5.1: marker via orthology, IEA based on CTSB (Hsa)
- F56A4.3 (GST N-terminal domain-containing protein): implicated via orthology, IEA based on GSTP1 (Hsa)
- F56A4.4: implicated via orthology, IEA based on GSTP1 (Hsa) | marker via orthology, IEA based on Gstp1 (Rno)
- F59F5.3: marker via orthology, IEA based on KIT (Hsa)
- ftt-2: marker via orthology, IEA based on SFN (Hsa)
- gad-3 (putative aldehyde oxidase gad-3): implicated via orthology, IEA based on XDH (Hsa)
- gst-1 (Glutathione S-transferase P): marker via orthology, IEA based on Gstp1 (Rno) | implicated via orthology, IEA based on GSTP1 (Hsa)
- gst-10: marker via orthology, IEA based on Gstp1 (Rno) | implicated via orthology, IEA based on GSTM1 (Hsa); IEA based on GSTP1 (Hsa)
- gst-23: marker via orthology, IEA based on Gstp1 (Rno) | implicated via orthology, IEA based on GSTP1 (Hsa); IEA based on GSTM1 (Hsa)
- gst-25: implicated via orthology, IEA based on GSTP1 (Hsa) | marker via orthology, IEA based on Gstp1 (Rno)
- gst-41: marker via orthology, IEA based on Gstp1 (Rno) | implicated via orthology, IEA based on GSTP1 (Hsa)
- hmp-1: marker via orthology, IEA based on CTNNA1 (Hsa)
- hmp-2: implicated via orthology, IEA based on Ctnnb1 (Mmu) | marker via orthology, IEA based on JUP (Hsa); IEA based on CTNNB1 (Hsa), JUP (Hsa)
- hsp-1: implicated via orthology, IEA based on HSPA1A (Hsa)
- hxk-1: implicated via orthology, IEA based on Hk1 (Rno)
- hxk-2: implicated via orthology, IEA based on Hk1 (Rno)
- hxk-3: implicated via orthology, IEA based on Hk1 (Rno)
- ifc-1: marker via orthology, IEA based on Krt5 (Rno)
- ifc-2: marker via orthology, IEA based on Krt5 (Rno)
- jmjd-2: marker via orthology, IEA based on KDM4A (Hsa), KDM4B (Hsa)
- K03B8.6: marker via orthology, IEA based on MMP9 (Hsa)
- let-23: marker via orthology, IEA based on EGFR (Hsa), ERBB2 (Hsa), ERBB3 (Hsa), ERBB4 (Hsa) | implicated via orthology, IEA based on ERBB2 (Hsa)
- let-60: implicated via orthology, IEA based on HRAS (Hsa), KRAS (Hsa), RAS1 (Sce) | marker via orthology, IEA based on HRAS (Hsa)
- let-756: implicated via orthology, IEA based on FGF1 (Hsa), FGF2 (Hsa)
- let-805: marker via orthology, IEA based on FN1 (Hsa)
- lip-1: marker via orthology, IEA based on DUSP1 (Hsa)
- mes-2: marker via orthology, IEA based on EZH2 (Hsa)
- metr-1: implicated via orthology, IEA based on MTR (Hsa)
- mkk-4: implicated via orthology, IEA based on MAP2K4 (Hsa)
- mlh-1: marker via orthology, IEA based on MLH1 (Hsa)
- mre-11: implicated via orthology, IEA based on MRE11 (Hsa)
- msh-2: implicated via orthology, IEA based on MSH2 (Hsa) | marker via orthology, IEA based on MSH2 (Hsa)
- msh-6: marker via orthology, IEA based on MSH6 (Hsa)
- mthf-1: implicated via orthology, IEA based on MTHFR (Hsa)
- ndk-1: marker via orthology, IEA based on NME1 (Hsa), NME2 (Hsa)
- ost-1: marker via orthology, IEA based on SPARC (Hsa)
- par-5: marker via orthology, IEA based on SFN (Hsa)
- phb-1: marker via orthology, IEA based on Phb1 (Rno)
- pkc-2: marker via orthology, IEA based on PRKCA (Hsa)
- plk-1: marker via orthology, IEA based on PLK1 (Hsa) | implicated via orthology, IEA based on PLK1 (Hsa)
- plk-2: implicated via orthology, IEA based on PLK1 (Hsa) | marker via orthology, IEA based on PLK1 (Hsa)
- plk-3: marker via orthology, IEA based on PLK1 (Hsa) | implicated via orthology, IEA based on PLK1 (Hsa)
- pms-2: implicated via orthology, IEA based on PMS2 (Hsa)
- R02F2.1 (Cyclin-like domain-containing protein): marker via orthology, IEA based on CCNG1 (Hsa)
- ras-1: implicated via orthology, IEA based on RAS1 (Sce)
- rbr-2: marker via orthology, IEA based on KDM5B (Hsa)
- rho-1: marker via orthology, IEA based on RHOA (Hsa)
- rlbp-1: marker via orthology, IEA based on RALBP1 (Hsa)
- rnr-2: marker via orthology, IEA based on RRM2 (Hsa), Rrm2 (Rno)
- rnt-1: implicated via orthology, IEA based on RUNX3 (Hsa)
- rsf-1: implicated via orthology, IEA based on RASSF1 (Hsa)
- rsp-3: marker via orthology, IEA based on SRSF9 (Hsa)
- sek-6: implicated via orthology, IEA based on MAP2K4 (Hsa)
- sem-2: implicated via orthology, IEA based on SOX4 (Hsa)
- sex-1: marker via orthology, IEA based on Pparg (Rno)
- sma-4: marker via orthology, IEA based on SMAD4 (Hsa)
- sma-6: implicated via orthology, IEA based on TGFBR1 (Hsa)
- smf-1: implicated via orthology, IEA based on SLC11A1 (Hsa)
- smf-2: implicated via orthology, IEA based on SLC11A1 (Hsa)
- smf-3: implicated via orthology, IEA based on SLC11A1 (Hsa)
- sod-2 (Superoxide dismutase): marker via orthology, IEA based on SOD2 (Hsa)
- sod-3: marker via orthology, IEA based on SOD2 (Hsa)
- srp-2: implicated via orthology, IEA based on SERPINE1 (Hsa)
- srp-8: implicated via orthology, IEA based on SERPINE1 (Hsa)
- ssu-1 (Sulfotransferase ssu-1): implicated via orthology, IEA based on SULT1A1 (Hsa)
- timp-1: marker via orthology, IEA based on TIMP2 (Hsa)
- top-2 (DNA topoisomerase 2 top-2): marker via orthology, IEA based on TOP2A (Hsa)
- trt-1: implicated via orthology, IEA based on TERT (Hsa)
- tsp-5: marker via orthology, IEA based on CD82 (Hsa)
- tsp-6: marker via orthology, IEA based on CD9 (Hsa)
- tsp-8: marker via orthology, IEA based on CD82 (Hsa)
- tyms-1: implicated via orthology, IEA based on Tyms (Rno)
- ubc-9: marker via orthology, IEA based on UBE2I (Hsa)
- ver-1: implicated via orthology, IEA based on KDR (Hsa) | marker via orthology, IEA based on KDR (Hsa)
- ver-3: marker via orthology, IEA based on KDR (Hsa) | implicated via orthology, IEA based on KDR (Hsa)
- ver-4: marker via orthology, IEA based on KDR (Hsa) | implicated via orthology, IEA based on KDR (Hsa)
- vhl-1: marker via orthology, IEA based on Vhl (Rno)
- W01A11.1: implicated via orthology, IEA based on EPHX1 (Hsa)
- W07B8.4: marker via orthology, IEA based on CTSB (Hsa)
- xdh-1: implicated via orthology, IEA based on XDH (Hsa)
- xpd-1: implicated via orthology, IEA based on ERCC2 (Hsa)
- Y45G12C.3 (GST N-terminal domain-containing protein): marker via orthology, IEA based on Gstp1 (Rno) | implicated via orthology, IEA based on GSTP1 (Hsa)
- Y46B2A.3: marker via orthology, IEA based on MUC1 (Hsa)
- Y82E9BR.3: implicated via orthology, IEA based on ATP5MC2 (Hsa)
- ZK892.4: implicated via orthology, IEA based on AMACR (Hsa)
- zmp-5: marker via orthology, IEA based on MMP1 (Hsa); IEA based on MMP13 (Hsa), MMP2 (Hsa) | implicated via orthology, IEA based on MMP1 (Hsa)
- zmp-6: marker via orthology, IEA based on MMP13 (Hsa)

Further genes annotated to more specific terms (6):
cah-3 F42C5.9 cah-6 sftb-1 utx-1 jmjd-3.2
